Transcription factor: ATF7 (activating transcription factor 7) (part 2 of 4)
Species: Homo sapiens
Database: TFLink, small- and large-scale evidence

Targets, continued:
RUVBL2, THAP3, GALP, RBM22, LRGUK, AKAP3, ASCC1, MYSM1, SAP18, VIRMA, NDUFC2-KCTD14, ZSCAN29, CHEK1, SKIC2, MARCHF4, CFAP144, MED9, ZNF709, DHDH, ARL2, NR2C1, GSPT1, KIF18B, ZNF805, SMARCA5,
PELP1, ARID3A, QSOX1, GTF2H3, ZNF233, CMPK2, THEM4, MAP3K1, GPX4, VWDE, RNF207, CCT8, NOX4, MRPL58, L3MBTL2, NOPCHAP1, HEXIM2, KCTD11, THNSL2, STIM2, CDK7, ZNF205, ZC3H12D, RPL30, F11R,
RAB3A, PPP1R9B, RNF38, TMEM267, COQ5, CCDC47, TRIM22, RIN1, GNL3L, DNA2, P4HA1, BLNK, PKN2, TMEM97, CLIP2, ZNF788P, HDAC10, MRPL39, HOMER3, SPEF1, PSMB3, ZCCHC10, C11orf68, RGS14, SCAMP5,
PSENEN, CRYL1, TNIP1, MTF1, TSEN34, PXK, AIFM1, SIK2, BCDIN3D, COL1A1, PALS1, TMEM179B, PDE6D, AAMDC, SRRT, DYRK3, RREB1, STN1, KLF10, CYB5A, ZNF284, SERGEF, CSMD1, PEX14, KLC2,
TAF9, CPLANE2, TIGD2, HSPA4L, MAGI1, C6orf52, RAC2, CCDC187, SCG3, LEPR, SIN3A, AHCYL1, VANGL1, BAHD1, C1D, MICAL3, WASF1, SETDB1, ABHD2, PLXNA2, SLC19A3, AFF2, SELENOT, PKP2, PPP4R2,
RPS6KC1, INO80, WDR24, TMOD1, ZNF706, SLC7A5, PDIA6, ZNF26, NECTIN2, MAML2, NES, CCDC102A, GPR85, RCCD1, MTNAP1, PLAT, WWP2, PHF21B, NT5DC4, MSMP, MAN2A2, CCT7, SAPCD2, FITM2, COMMD3-BMI1,
NME7, ZNF33B, ABHD8, CCDC18, TEX261, DNAJC17, NUP160, PGAP6, DONSON, LCN10, RBM33, ZNF669, CTPS2, TP53BP2, ANGEL2, PRCD, CD74, MED1, LSM1, POPDC2, TDRD3, SPOPL, FAM218A, MINDY3, CCNB2,
PRMT3, METAP2, TOP1MT, TLK1, DNTTIP1, MTHFD1L, SAMD4A, LRRTM3, DPY19L3, GTF2IRD1, SPACA4, SS18L1, WASL, IRF2BP2, TTLL5, NCKIPSD, PAXBP1, GAS2L3, IGLV10-54, MTO1, ZSCAN30, PPM1G, RRP1B, UBE2V1, TXNL4A,
OAS3, PKDCC, RPL11, SLC35A5, TRIM46, LRRC41, TCEA2, WBP11, CHCHD7, LATS2, TMEM158, CDR2L, SECISBP2L, B3GNT6, SAMHD1, FIS1, DLL1, HDAC11, APOL6, NBPF9, DNLZ, ART5, ADIPOR1, C1S, GPC2,
ITGA6, PSMG4, HOXC13, BLM, ZNF286B, DLX2, SLC12A9, LRRIQ1, LRTOMT, CCZ1, HNRNPM, CHCHD1, IL2RB, WNT9B, RRAGB, FA2H, PDP1, NAPRT, NWD1, TMEM145, ECE1, HNRNPA0, CC2D1B, AZIN1, AASDHPPT,
TLE6, DRAXIN, CDC26, ZIM2, ZNF585A, SAT1, PAX8, MYO15A, ZNF721, VEZF1, ART4, TUSC3, SHCBP1, ZGPAT, PTPDC1, CEPT1, LAX1, ALDOA, BBS12, KRIT1, UBE2T, NFE2, ZBTB1, FBXL12, TMC6,
TXLNA, CCRL2, IRS2, MAEA, TRUB2, IFT46, SPDL1, MOCS2, RALBP1, POLR2E, CETN3, MMADHC, USP38, TMEM256, THTPA, NELFA, MKKS, MYL12A, STX2, LYNX1, C19orf38, MRGPRF, FBXO31, ABCC3, CCDC124,
ANKRD55, MAFF, ZC3H4, EHHADH, CBX2, DEPDC7, MARCHF2, CDK5RAP2, OS9, RTN3, BRI3, RAB2B, VPS8, LAMP2, NEDD9, MORC1, H4C1, ST3GAL2, COL6A3, EPB41L4B, TMEM67, DPY30, CFAP36, DNAAF6, CXXC1,
PHACTR4, METRNL, ZNF345, CNTN2, DUSP7, AGAP3, IGKV3D-20, PLAGL2, VASH2, JAG1, CFAP184, NRROS, SLCO4C1, DRAP1, IAPP, SERINC3, RALGAPA2, PSMG3, ZNF292, GPR55, SDC3, C5orf63, FANCM, CLUL1, FAM217B,
PFDN4, TMEM258, CCL20, MUL1, FANCC, LNX2, CDV3, BTN2A1, TRAJ49, APOL3, RPL13, WWOX, TEPSIN, P3H1, RAB33A, RNF43, MAP4K3, CTU2, TFPI, SEC22B, HOXC5, EIF3E, MAN1B1, TLR7, SAMD5,
RAP1B, USO1, CENPM, C2orf15, CPOX, ALDH1B1, PRR29, TAMALIN, EFCAB6, RRS1, FAM168A, CNTNAP2, TVP23B, SNRPC, PINK1, WDR6, ETF1, ACAD9, INPPL1, POU1F1, AKAP19, SLC26A1, SYTL1, TIMCC, TEDC1,
ARHGAP18, SMARCC1, ATP6V1G2, EXOC3L2, DCAF16, STAM2, HEXB, MALT1, RHOJ, COPG2, TMEM132B, LTA4H, PPP1R2, METTL13, CEP164, GSTZ1, ATP6V0D1, TMSB4X, KPNB1, SLC4A2, CFAP74, ZNF346, CENPN, VXN, TRAJ27,
PYY, C10orf71, TRIM28, FNDC3B, NDUFB6, PPP1R17, NSD3, FBRS, HTATIP2, VPS54, WDR18, NOP56, HSPA9, TMED9, H1-3, NBEA, PRMT5, SIPA1L3, TMEM68, C19orf48P, NANOS3, SLC12A8, BEX4, FIBP, EML6,
LARS1, NCOA4, WASHC4, MASP2, KMO, NCAM2, FAF1, CYSRT1, PLSCR2, DNM1L, RAD51AP1, DCP2, TRIB1, LRP10, KRT17, WBP1L, C18orf21, COXFA4, SPRY4, SUGT1, METTL18, INKA1, ANKRD24, EDC3, PPIP5K2,
TXNIP, ZYX, SLC25A46, AP3B2, H2AC11, MYADM, SAXO1, AARS1, TRIM23, SF1, UBXN7, C5AR1, WNT3, ARHGAP22, CDC73, NAA30, TRGV2, ZNF12, NPTN, PRDM11, FAM120A, ANKRD50, TXNDC5, CASP2, WNT10A,
CPZ, OTUD1, LAMTOR4, HMMR, RBBP5, SCAND1, RNASE11, CYP11A1, CASS4, CORO7, ACTR3C, UBE2H, NCK1, HSPB2-C11orf52, ZPR1, BARHL1, C8orf44, ARSB, ZNF449, HSPE1, MROH8, IGLV9-49, DERA, TMC5, ANXA7,
FAM241B, UTP3, RNF130, SLC1A5, COX20, RASGRP2, ZNF879, PSIP1, VEGFA, TLN2, IZUMO1, CNIH3, NRIP3, CNTROB, UBA52, OR13C2, CARMIL3, PVALB, NFATC4, ARMH4, LPXN, SLC22A5, PVR, APOC2, ST6GALNAC1,
CYTH4, SLC6A15, FERMT2, FCMR, TSPYL6, GALNT4, NISCH, SCAP, TBC1D22B, SMARCA2, MYO9B, RPF2, MMP11, MSMO1, CTSB, LMBR1, MAP3K8, GPC1, MYO1B, INHA, DSTYK, SEPTIN11, ACKR5, MANBA, GDAP2,
SMIM36, PRKCQ, OSGEP, SDHAF3, UBE2J1, ABCE1, TIMM10B, GDF9, CNOT4, TNIP3, RADIL, NAA20, EMC10, PRR11, CACNA1A, GPATCH2, CD163, DEF6, KLF3, KCNG1, VPS11, PPIG, TTC7B, FBXL22, FZD9,
DHX29, ATP5PO, MRPL11, HOOK3, MYO18A, ANAPC2, NOL12, PDE3B, RFC5, SOCS1, CPNE6, CHRNA1, SARS1, PRC1, DNAJC24, FAM222A, EXOSC10, RCL1, HARS2, DDX19A, TEC, IDO2, PCSK7, ARK2C, CEMIP,
RNF31, HUS1B, DENND1C, SLC15A4, IFT20, CSDE1, ZFYVE26, SMC3, CUL4B, LMTK2, STARD8, DDX31, KLHDC8B, OSBPL2, ANKRD63, ZC4H2, TBC1D1, ABHD17C, MRPS31, WIPI2, SCD, SRGN, UBXN10, RSPH6A, CCDC121,
ZNF786, ZBTB47, CALM3, FKBP7, INAFM2, PBX3, PSMB2, MOB1B, RAB5IF, TSACC, FGF19, ORC2, HPCAL1, TXNDC11, PSAP, BCAS2, MSH6, ARL2-SNX15, MAD2L1, OCRL, JMJD1C, RMND1, IWS1, DNAJB4, TBCC,
SNTB2, RAB11FIP2, ARL11, CBFA2T2, DPH1, SLC26A4, ZNF572, HNMT, NHERF1, PRKCE, PPP1R12A, PMS2, UBE2I, NFYB, CYP4F12, DNAH9, STX1A, USHBP1, TMPPE, DACT3, SUN2, CSTB, SULT1E1, FBXO4, MPRIP,
IL10RB, RFXANK, MRPL3, PPFIBP2, RCHY1, STAT4, F2RL1, TTYH2, NXF1, IDH3B, TSHZ2, HELZ2, SLC5A2, QPCTL, TRAJ7, MTG1, DAXX, ABITRAM, MBTPS2, TM4SF19, TTC9C, GGA1, RAPGEF5, KLF1, C22orf23,
CENPO, INTS5, LDHA, RWDD2A, JUND, PABPC1, HSPA13, BUD13, SMARCB1, OTULIN, MRPL10, CTTNBP2NL, SEC61A2, CFAP99, TMEM160, OTUD6B, SLC35G2, RIDA, ZNF281, RIPOR3, MC1R, IL7R, RBMX, YLPM1, TREML2,
CPSF4, ATP6V1F, DYNLT4, TMEM186, ZNF317, BANF1, MAD2L1BP, TNPO2, WDR48, CNGA1, MRPL38, BTBD7, GLMN, RPP40, ICA1, STUB1, ATG16L2, BRAF, DXO, RALGPS1, EHMT1, EBP, PPDPF, MYO16, POU4F1,
SLC16A11, DNAAF8, XKR6, YOD1, DAGLA, CREB1, ATN1, MAFK, DDX54, IER3IP1, PEX3, KLC4, TRGJ1, BHLHE40, TMEM106C, RPA3, FAM177A1, RNASEH1, XTBD1, C1QTNF7, TLK2, STT3B, ALDH4A1, PPIA, MAP2K3,
MAPK13, EMP3, RPL27, NBEAL2, MFN2, SLC71A2, PARP1, CHMP6, RAB18, EBF4, DLX4, PHKG2, UBE2J2, TCN1, ERG28, DHX58, WSB1, RBMS2, CFAP107, ZNF418, KDM1B, MBD1, ANXA4, MTA3, MRM3,
RHBDF2, NUP93, RIC1, PRCC, TRAM1, ZNF264, TMEM268, CHGB, PRSS23, ZSCAN2, AMBRA1, ASXL3, CFAP418, RAB9A, CSGALNACT2, NXN, ATP5PD, SHPK, JAK1, SLC25A32, HELZ, WDR77, STX1B, FUS, NUFIP2,
MTRF1, HIPK3, SETD3, EFHC1, CTXN1, VPS16, PDHB, UBE2S, NAPB, SHFL, TEX14, SH3BGRL, TSC22D4, LONRF3, NLN, GDI1, ZNF521, ZNF394, SZRD1, PLBD2, NHEJ1, EEF2KMT, LRMDA, SPATA7, PPP6R2,
NCSTN, RAB3B, SLC1A4, TMEM243, TXN, ZNF225, NUDT7, NCALD, RAD51B, C18orf32, RBM15B, PLEK2, SMIM14, UQCRC1, VWA1, IL1R1, GAS2, POC1B, CDK11B, SCAMP3, PBX2, GRM7, CREBRF, PLVAP, HTR3B,
TIA1, OXTR, PHYHIP, CSF1R, MGAT1, ANKHD1-EIF4EBP3, RAD21, SCN4B, ITGA5, KANTR, TAF1B, LOXHD1, GEMIN7, AXDND1, CLECL1, IGLV3-10, SLC25A12, TRIM24, SOAT1, DMBX1, CAVIN2, UNC119, HYCC2, ATP1B3, ATP10B,
CNNM4, STK32C, LSP1, FARS2, STPG1, YDJC, REXO4, BIVM-ERCC5, FLVCR1, JOSD1, TGS1, ASB15, C12orf76, SH2D4B, SEL1L, DYRK1B, LY6E, AARS2, KIF19, AP2A2, CCDC150, RABGGTB, ZNF321P, FILIP1, NLRP2,
AKAP8, UBAC1, SMC1A, APLP1, IFI27L1, FZD8, EXOSC9, RAC1, ABTB1, PABIR2, SAXO2, DDX1, RHAG, ZNF433, ARL15, MIPEP, L2HGDH, MYBL2, CCDC50, EPHB4, BCS1L, NBPF26, MPDZ, SACK1G, POGLUT1,
EXT1, LOC730098, PLA2G4B, CHMP4C, AJAP1, IMP4, RXRA, RAB22A, EBPL, PPM1H, MYC, TSLIG3B, HMBS, CAPZA1, OR51B6, SUFU, ADAP2, PALMD, KLHDC2, PPARGC1B, KLRC2, RBM20, KIAA0232, WHR1, AKR1A1,
ESR2, IQGAP3, SDCCAG8, C22orf39, RHOBTB3, SLC23A1, PFN3, SDHC, NT5C3A, REXO2, ODAD2, OASL, HPCA, PARL, MICALL1, TRAPPC2, RFC1, GFRA2, GTF2H2C, GNB5, BPHL, ITPRIP, PLEKHN1, ZKSCAN2, SERPINI1,
NCAPG2, TTL, PNPLA2, PPP1R11, SCYL2, CITED1, ZNF426, RANGRF, CNST, UGT2B15, STAT3, PAF1, RNF225, CDC42BPA, ZNF540, BANK1, ACOX1, PTP4A3, ZSCAN22, WRAP53, ZNF181, PARN, FTSJ3, SHMT1, ZNF621,
ZNF17, XKR9, CCDC167, KIF20B, HCLS1, CRLF3, THBS2, AGO1, C1GALT1, SUOX, KLHDC10, POP5, RBP1, HPGDS, MAP3K3, NFX1, MCUR1, ENDOD1, CBLN1, CASTOR1, TRIM69, CC2D2B, CAPNS1, EIF4EBP1, IGSF9B,
ZNF714, OXR1, ETV2, RNF41, HHIPL2, DRC4, MAGEA8, PLSCR4, RAPH1, RBM28, PDZD7, RANBP2, MDH1, CD1D, IKBKG, DNMT3B, CANX, COPB1, TSPAN10, PAEP, USPL1, SLC25A10, SLC41A2, ZNF711, FERRY3,
CTDSPL2, AQP7, MRTFB, CEP95, ISOC1, TRIP13, FEM1C, MICOS13, TDRD7, DST, ZNF502, OTUB1, CCT6B, MRPL19, INPP1, GRK6, PRDX2, FOXD3, KICS2, WIZ, MEPCE, UROS, ACHE, CAND2, PGAM5,
CELSR1, AKT2, GSTK1, ARID4A, ABTB2, NUDT19, CCNT1, ANAPC5, HACE1, SCML2, TMEM42, CPT1B, TPX2, SCN3B, ZNF543, ROGDI, RABAC1, NT5C3B, DYNC2LI1, LYSMD3, COL20A1, TRAPPC12, TSNAX-DISC1, LTF, SCRT2,
ZBTB3, ATP11B, POFUT3, STEEP1, HSD17B4, KLHDC8A, AK4, USP11, RNF5, CPLX1, LTBP1, ATP6V1C1, OR5A2, NIPAL3, MAD1L1, ACSM3, OR2L5, ZNF14, TMUB2, IGLV3-19, NAT10, SP5, AURKA, CALR3, WDR25,
RPGR, AMOTL2, HAUS2, RNMT, ZNF780B, CAB39, EDN2, ETFBKMT, MEGF10, SLC4A11, LRRTM2, EIF2AK3, KCMF1, MIER1, CCT6A, GFY, CCDC186, OTC, STX19, BTF3L4, DQX1, RBX1, IGLV5-45, ELN, JOSD2,
LANCL1, NAT9, ELOB, FRMD4A, TXLNB, MDN1, EREG, ANKRD13B, GPAT4, CCDC149, CAPN3, TFPT, MRAP2, SHISA4, ELAVL1, TM9SF2, CAMSAP2, VMP1, EFHC2, PCSK4, ADAMTS14, KCTD16, STK3, CYP2C8, ATG13,
OXA1L, KRABD2, NIBAN3, GLG1, TARBP1, CD40, NR1H3, RTL8A, AACS, FAM187A, LPAR6, ASXL2, YPEL3, FIG4, EHBP1L1, TMEM63A, OXSM, WDR64, PARP9, PEAK1, HPS5, PI4K2B, GFOD2, CEP131, AJUBA,
SREBF1, NDUFS7, SH2B2, CLGN, GNB1, SLC22A23, TES, SLC39A14, EXOSC7, MSH5, CEP68, GADD45GIP1, SFTA2, MAB21L3, CSNK1G2, NR0B2, RBM26, FNBP1L, NOG, BST2, SELENOF, WAPL, PHF13, ADGRE3, NOCT,
CHID1, MSX1, B3GALT6, MAPKAP1, EFNB2, IFIH1, AIFM2, DDX6, TNKS2, BSN, B4GALT7, OPA3, DENND5A, ALKBH1, MMP15, EZH1, DYRK4, PHB2, NLRP1, HOXA6, ZP3, SPTLC2, RPS11, MYH9, MVP,
CCDC90B, RAB40B, SSR3, DIDO1, DNAJB6, SMIM12, PRKAB1, SPTBN2, RBM7, RGS3, SEC61A1, MED24, SLC2A14, ODAD3, ZNF813, KAT5, HOXB9, SOCS2, VCF2, PAN3, RLIM, GNB1L, RPS15, MAML1, PURB,
PADI2, PDLIM1, DCAKD, MPC2, OSBPL9, LATS1, SAR1A, ZNF302, POLR2J3, CIMIP5, ENTPD6, ZNF622, FUNDC1, TMEM94, RIPOR2, BMAL2, GPR171, HMGN2, IFT38, EBNA1BP2, RBMXL1, PPA2, SLC9B1, PARVB, GRSF1,
UBE2K, SKA3, MITD1, RASGRP4, SYF2, ZNF875, SEMA4C, HOOK2, SPRR3, ERV3-1, MIGA2, OPRL1, EXD3, ZMAT1, NME3, XPR1, MNX1, PRAME, USP15, CIB4, QRICH1, ADAD2, TOMM40, APOA2, PMS1,
GAPDH, DNMBP, PRKAR2B, TMEM64, MRPL47, GABPB2, SPG21, ZNF600, TMIGD3, AKAP10, STIL, RPAIN, NLK, NSD2, RPL5, KCNC4, TMEM18, NUDT4B, CPT2, ANKRD33, SNX14, CDADC1, BRWD3, ABL2, PLA2G2A,
ERLIN2, PIEZO2, CACFD1, C4orf46, OBSL1, RDX, DSCR4, CEP135, RNF139, EFCAB14, SCAMP2, KIAA1191, YME1L1, TTK, ATP11A, BRPF1, RDH10, SMDT1, TSPYL4, ZNF513, CENATAC, CFAP97, GAN, CSNK2A2, VPS18,
TPRA1, TBC1D23, CHI3L2, TRAPPC14, DCP1B, RWDD1, IFNG, KDM4D, SRRM3, ACTR3, WDR83OS, CHST12, TSNARE1, TWF1, ITGB3BP, USP28, ATP6V0E1, MYLIP, SAC3D1, FHOD1, DYNC1I1, CBX5, IRF1, ATP5MF, MICOS10,
BCL7C, ADA, FAM53A, PNRC1, ZNF668, ARHGAP23, DBNL, MBNL3, PTPN21, RHOQ, PIK3R3, CCDC171, PYGB, LRIG2, PITX1, THBD, ATP5MC2, MED4, POLH, PNMA8A, TMX4, GUCD1, GPR160, ZNF594, ELAPOR2,
RPS3, ERMARD, ADNP2, OLFML2A, NOMO1, GPANK1, MIDN, RBPJ, DESI2, TOX4, PLA2G6, BAALC, HSF4, PAOX, ARHGEF17, SMIM20, SHKBP1, USP30, MAP2K7, GNG8, ALG10B, LARP1, RPA2, SRP68, EED,
TMEM182, WHAMM, ZNF7, AP5M1, ARHGEF2, MPC1, VPS37C, OSBP, MYEF2, ZNFX1, RASGRP3, RSPH3, PIK3C2A, TMOD3, UTP4, SMAD7, ZBTB41, DHX37, USP33, ASPHD2, TMEM259, LENG1, PCP4L1, FXR2, PROCR,
CD2AP, ARL14EPL, GRWD1, TMBIM1, EOGT, UBR1, KANK3, CMPK1, CHAC2, KIAA0408, ARHGAP17, TEAD3, DPP7, PARP2, ACYP1, TMEM208, RANBP9, TRPM7, ACVR1, MED17, MTFP1, PNPLA8, ADGRD1, CPED1, ZNF20,
DDIT4, DCUN1D4, BOP1, RHOF, PMF1, DOCK10, SBNO1, HESX1, CSAG1, ZNF717, MRPS15, OGA, GMCL1, SCAF11, RAD54L, CKLF-CMTM1, HPRT1, DDX56, TRAPPC3, CWC22, AASDH, CETN2, CUEDC2, NXT1, NFE2L2,
CLIC3, SF3B1, CRPPA, HTT, TNRC6C, HS6ST1, EMD, PLA2G12A, TRIM56, DAAM1, ADAT2, UTP14A, BTK, MLLT1, CNPY3, RPP21, ORMDL2, ACTR6, DBN1, SRI, PRKRIP1, FKBP4, DEK, CTPS1, ITGAM,
AIF1, RHPN2, CMC1, RUSF1, SOS2, ZC2HC1B, FBLN2, PITPNC1, TMEM209, S100P, PHGDH, BCL10, NSUN3, CENPK, KLHL36, NKG7, ENDOV, GALNT18, SEMA6C, RPS15A, CEBPZ, PEAR1, VSTM4, MT-ND4L, CHURC1-FNTB,
TMUB1, ARHGAP28, ZNF692, HAUS3, NSMCE1, DHX16, ANKRD11, TMEM185A, LIX1L, CLK4, ABCC4, TRAV2, SMURF1, TRABD2A, MSH4, SEMA3B, AMDHD1, N4BP2L1, ITPKC, ARFRP1, RCE1, ARID3B, RO60, KIAA0753, RAB3IL1,
PTCD1, MIA2, STRN3, TLE2, HGD, RPS6KL1, PNPLA6, STYXL1, TSC2, EAF1, NSUN4, PEA15, SH3GLB1, ABHD14A-ACY1, SETD1A, LLGL1, IGFL4, MTERF2, CHMP4A, RRP36, ZNF547, RTN2, CPSF6, PCYT2, SPIRE2,
FAR2, ACTR10, HSPBP1, MYO18B, SNRPD2, ALAS1, GDE1, DDX11, AGPS, ETV6, NDUFAB1, MED27, METTL25, GM2A, P2RY1, CERT1, COLGALT2, SMARCD1, PARD6A, ATP5F1E, RNF40, SERINC1, KDF1, ZC3H10, GPNMB,
UCK2, ELF3, PDCD2L, LIMD1, AP1G1, ZNF266, ZW10, CENPBD1P, ZNF782, RDH13, PUSL1, MPV17L2, EGR4, ZNF25, HNRNPA3, TRIM27, SLC12A1, DAPK3, TMEM161B, NSUN6, NMRK1, KRT6A, GRAP2, CXCR5, ZNF775,
CXCL3, TXNDC17, TAF3, SOX6, RAB8A, ZBTB40, CCNE1, STAG1, GLYR1, FSCN1, C5orf15, SYCE3, UEVLD, CSRNP1, RAB13, CMC4, MARCHF8, LARGE1, GAK, IL19, RAB4A, GMPPB, SAXO5, SEPTIN6, CLIP4,
C15orf40, ERCC8, PBLD, LRRC24, ADGRL1, PPP2R1B, BCOR, MAF1, NPTXR, INHBE, HSPB2, CDK16, TESMIN, FBXO48, FAM227A, XPO5, RPL23A, MAGEF1, SIK3, PHLDA1, PELI1, LAPTM4B, BOD1L1, SLC66A1, MED19,
PCGF3, RPP25L, MPND, FNDC11, IPPK, HINT3, DLG2, COG2, HNRNPH2, ESF1, TM9SF1, CES3, PUS1, RPAP3, CDH11, STK38, ANXA2R, PUS7L, PAK4, CRY1, PHRF1, TXNRD1, LAMTOR1, BAG5, CCDC28A,
MRPL9, TMBIM4, HIP1, TUT4, HOXC4, DRC8, PAIP2B, ZNF844, DCAF6, ORC3, DNAJC3, EZH2, GATB, IMMT, RNF169, XRN2, MED12, NAPG, SPX, IGF2BP3, CHMP1B, SBF1, ZNF416, TRAPPC6A, RPL38,
CDK5R1, RBIS, FAM193A, ZNF610, SP110, EXPH5, KLHDC7A, PSMC5, TYK2, DCTN6, GABARAPL1, ZAR1L, VDR, NCAPD2, ARHGEF10, ZNF776, CDC42EP4, ITPKA, EIF3H, LMAN2, C19orf84, PEX5, CIAO1, LMF2, MCMBP,
ESD, TMEM203, RNF122, TIMM21, GNAI3, H2BC11, RBBP4, MCM9, HMGCR, ZNF333, MPP1, DCP1A, ENTR1, HBP1, DTYMK, FBXO8, ADCY3, CTSS, AP2B1, CBR4, UBIAD1, RAB40C, AEBP2, ACSL4, NAXD,
NAGA, FAM185A, CEACAM21, ARPC1A, ACO2, NR6A1, COQ8B, STK38L, LTN1, UFL1, TMEM9B, RAN, CDON, MED22, NRIP1, LDAH, PSMC3IP, NRBF2, SPIRE1, TAFA2, RBSN, TMEM130, ASRGL1, KLK12, USP39,
SLC61A1, KBTBD4, NBPF19, NGDN, BLTP2, PCNA, OR10X1, SHLD2, WNT1, MEMO1, TMTC3, TBC1D25, TUBG2, VAV2, ARRDC3, ZNF563, MTA2, FAM181B, MRPS6, GFI1B, TRIM26, SMIM38, PGBD4, DYNLRB2, LCP2,
PLEKHJ1, DNAL4, ZNF783, BLOC1S3, HMGN1, C20orf204, FIBCD1, HTR3A, ELAC2, MAP1LC3B, MACC1, FMR1NB, COA3, TRIOBP, OSTM1, STARD3, BRD1, FOXRED2, EIF2S2, MOGAT2, DNAJC16, VARS2, ESPL1, PSTPIP2, ZNF780A,
RPS7, CCDC97, PPP2CB, ZNF322, CMTR2, SPTA1, HNRNPF, CLN6, HBG2, TACC2, PTCH1, RNF20, CISD1, MLLT6, THAP9, ECHDC3, AKT1, HNRNPA1, ASIC4, NTMT1, CSNK1G3, DEPTOR, ILK, RSPO2, CAPN2,
CITED2, PSMC3, IGSF3, NRL, GIN1, UBALD2, SH2D2A, SNRNP40, TRMT1, INTS2, TRIP12, ZNF326, MRPS9, RNASET2, ASB3, SURF2, FGF5, HJV, PEX26, DDHD1, RNF145, ACACA, JMJD8, DNAJC25-GNG10, COPG1,
PLEKHM2, KAT2B, POLD4, UCK1, ATP6V1G2-DDX39B, FAM220A, SPNS1, NEK11, MTF2, ORAI1, EEF1AKMT4-ECE2, FBXW11, NOP53, ENSA, SEMA7A, RPL24, CRELD1, SLC11A2, SCLY, HEMK1, ZNF239, MCRIP2, GPR107, ATP2B3, GCFC2,
CRK, KLHDC9, RNASEH2B, TM2D3, OR11H6, NEU1, DHRS7C, STX16-NPEPL1, SNRPG, FANK1, EPC2, ADO, RNF13, SAMTOR, SFT2D1, MAP3K9, BLOC1S5-TXNDC5, BAIAP3, PTGR2, ADAM8, ZNF177, PCBP1, TUSC2, CLCNKA, ELP2,
SNX6, DLL4, PRICKLE3, CDK13, IER5, AP2S1, PJA2, KIAA0513, LSM12, NHERF2, STON2, UBQLN1, MAZ, AQP6, ACSF3, SUB1, FBXL19, ETV3, CTCF, UBL4A, TRIM11, ITM2A, RFX1, GPLD1, CTBS,
SET, SPTBN1, BLZF1, NREP, INPP5E, ALDH1A2, CHCHD4, DUS4L, FOXL2, PHF8, CTNND1, CEACAM1, NR3C2, PLD3, NGRN, CALCRL, COG1, RGL4, EPOR, TASOR, TUBAL3, CPEB2, BIRC2, CASP10, POU2F1,
ACAA2, PDK3, UPRT, UGP2, TRIM67, TPBG, PAPOLA, NOA1, THOC1, IRF2BP1, CRHR1, IKZF1, ATP9B, KANK2, TTC3, MRPL24, UNC50, MAGOH, PRRC2A, NHSL3, JMJD6, RITA1, CR1L, ZNF296, MVD,
TMED2, C19orf44, STRN, DIO2, TSPAN33, HBS1L, NEIL2, PODNL1, EEF1E1, WDR73, CDKN2C, FBH1, ENKUR, CCSAP, ACTR1A, ZNF219, TICRR, TBC1D7, PON2, PITPNM1, EP400, QTMAN, SLC17A2, MAPKAPK3, ALG5,
PRELID3A, PRRT2, LDLR, KIF27, MRM1, PIKFYVE, RPP38, NKIRAS1, SCRG1, SLC43A1, TARS1, PKN1, ZNF282, CCL8, MET, VTI1B, TNNC2, SERPINH1, DNAJA3, ENTREP1, ELOVL6, ARPC3, KNOP1, PIGU, SLC38A10,
MRPL20, NCF2, EXOC3L1, PPP2R3C, COG5, GET3, TMEM8B, MAN1A2, PIGH, GFUS, AFTPH, CAMK1, RFC3, ZFAND5, IDH2, GCLM, AHNAK, UBE2Q2, HNRNPUL2-BSCL2, RHOD, ZNF544, MGST3, HGS, USP43, PACC1,
CLIC5, RPL10A, NKAIN4, CHMP3, SRP14, CHIC2, NDUFA13, SUCLG1, HSPA1L, NEMP1, ARID4B, DNAI1, SLC35E4, CYP26A1, TACO1, STK35, KIF5A, NUP88, KNSTRN, SHB, TEDC2, SUPT5H, SLC26A6, GAA, ADM,
CCDC92, WDR38, TOR4A, ZRSR2, DCAF5, SSBP1, SSR4, HPN, NRN1, ALS2CL, PHF14, ZNF232, STAT2, CYTH3, UBL5, ZNF445, MAFA, ASH2L, SNRNP25, CCND2, CD19, IFT81, NFIX, YWHAZ, DOCK7,
ACP2, RSPH1, DHX40, TOMM70, PDPR, UBXN2B, NUCKS1, IQCH, ZNF555, INTS1, RTTN, GPR152, ENO3, MYRF, KLHL23, SIKE1, GARIN2, LYPLA1, GOT2, ADD3, C2CD2L, APMAP, ARFIP2, REDIC1, RASL11B,
POLA1, TNPO1, BABAM2, LMBRD1, NDUFB8, CAMTA2, KRT10, FASLG, CC2D1A, BCL2L1, SOX18, MAP1LC3B2, BCL9, EIF4A2, DCC, CPA5, VPS4A, ZNF414, TMEM187, MRPS24, HAX1, MTERF1, RFT1, RRAS, SPECC1,
CSNK2B, DERL1, YPEL5, CGRRF1, KMT5A, ABCF3, CNN2, TK1, RPL3, SPATC1L, MAPK6, CEP72, SF3B3, SLC36A3, TM4SF4, BMF, QRSL1, LMAN2L, PRR13, FOXL1, TXNDC16, MMP7, PPT2, ELL3, AUTS2,
TNFRSF8, GAPVD1, KDM5B, RMND5A, ODF2, TTBK2, TNNT2, NFXL1, SELENOH, ATPSCKMT, CDK1, NDUFAF5, PGS1, GNE, MAPK1, ZNF736, PPIL1, ZBTB48, OTOP2, ZNF57, SERTAD2, CCDC174, RMDN3, DDR2, STX6,
PHF6, OR4K5, GRPEL1, NAGPA, FUT3, FERMT3, RUMY1, RTCB, OGG1, ATP2B4, TNS4, APC2, TMEM154, SCAND3, ZNF830, POLRMT, NUCLEOLIN, DYNC2I1, NMU, SMARCA4, RDH11, COQ10B, MTRF1L, DCUN1D3, E2F6,
KCNH8, TOP3A, XRCC1, ELK4, P4HA2, ZNF106, RYR2, SPO11, ZSCAN10, CD300LG, ANKRD53, STRN4, MTTP, SRP9, TOPBP1, DCUN1D5, JADE2, PAQR7, PPARD, IRF8, PLEKHO1, MPP7, SLCO4A1, ERH, CARMIL1,
SLC12A2, FOXO4, H2AC20, HSF2, HCCS, NF2, GARS1, ENO1, ATAD5, COL23A1, ZFTA, GARRE1, FNBP4, COG8, NDUFAF8, PRPF3, FBXW8, NCOA1, KLF2, NAA50, TPH2, INTS6L, PALM2AKAP2, SEH1L, RCAN1,
HSPH1, ATP5MF-PTCD1, PACSIN2, ING2, LAMTOR3, TBK1, PLK3, MRC2, FYB2, LRCH1, ADSS1, ARRDC2, CYB5D2, IL1B, C3AR1, RPS6KA3, PPM1M, PIP4K2A, RNF44, ZNF174, DIO1, MRPS18A, GNG10, RFPL4B, SHISA9,
OGDH, TSPO, SNRPA, SPATA33, ATP8B3, PDCD7, SLC6A12, ZNF823, ZNF641, EEF1AKMT3, LCN15, ATP10D, CPT1A, FMNL3, GTF2F2, H2BC26, LZIC, AZI2, DTNB, LYPD5, LRRC14, CCDC30, XPO4, GCN1, RPL39,
CEP57L1, SPOUT1, KDM2B, HSPBAP1, EIF4EBP2, ESCO1, NSMF, TRIM38, EEF1D, AAGAB, EXOC8, DYNLRB1, MPHOSPH9, NCOA3, IZUMO4, FAM228B, RIT1, PHOSPHO1, TOP2A, MATK, PPP2R3B, INTS7, PSMA1, LIAS, TLCD5,
NCF4, IGHMBP2, MRPL30, TMPRSS3, PPM1L, TRIM14, H2AC21, CTDSPL, CSTA, AIDA, ADAM22, FAM117B, TXN2, STRIP2, ZNF827, TMEM45A, GCLC, ZNF771, ILKAP, AUNIP, DNASE1L1, BOD1, BBLN, ZBTB39, P2RX3,
MAGEH1, FNBP1, RANBP1, MCAM, SYVN1, ETNK1, PFKFB2, CDK20, TK2, ATP6V0E2, KCTD14, MTR, HOXB2, TLCD4, ZNF638, IRF9, ATMIN, SEC23IP, RAMAC, ROR2, GCSH, RPL7L1, ERN1, PHTF2, NBDY,
NMUR1, RNASEL, GDPD4, SH2D6, DDX19B, KCNH5, TMA16, XRCC5, NCR1, CENPF, TGIF2-RAB5IF, TAOK1, TBC1D10B, NUTM1, ARL6IP1, TFDP1, SLC4A8, TMEM231, TRAPPC6B, IKZF3, PAAT, CA2, SPIN1, SART1, NDFIP1,
UBE2B, BRD2, CORO1B, MCM3AP, LANCL2, PGBD2, RBM11, ANTKMT, THAP11, CRYZL1, LIG3, KRTCAP2, S100A6, GALM, AP5B1, ZCCHC7, ADRA2B, CDC42EP3, MOCS1, HLA-DQA1, ZDHHC5, PER3, UQCC5, COLGALT1, TLE3,
STMN4, CSK, MAT1A, SLC6A13, CCNYL1, RRM2B, SLC23A2, G6PC3, RTN4, UGGT2, SFRP4, SGO2, RGS1, CENPI, SERPINB6, ZNF41, PGRMC2, LCN12, PCID2, PPP1R37, CDH3, RNF215, DIAPH1, PRSS3, FIMP1,
PA2G4, AGPAT2, GLB1L, XPO1, SLC2A8, NME6, FAM120B, AFG3L2, RBL1, PBDC1, LPP, DRC9, GNG3, TMOD4, OXSR1, AGFG1, PPM1B, CABLES1, SLC6A8, RSRC1, ELMOD3, MCM7, IGHV1-3, TRPM1, AREG,
THSD4, CNOT1, FNTA, TFEB, SRM, JAG2, FAM43B, RIPK2, RNFT1, PRMT2IP, TBX21, CEP120, EME1, SLC4A4, THAP1, KCND1, C19orf47, ZNF280C, PLEKHA3, ZNF395, NSMAF, SLC25A24, RGS10, HMGN5, CYTH2,
DOCK2, PEF1, MBD6, LZTFL1, NRXN1, HECTD1, CAMP, SYNGAP1, DCPH1, WDR37, BIRC7, MAPK14, ZNF491, DCAF11, ZSWIM7, TANC1, FHAD1, CLASP1, MLXIPL, LITAF, FMO5, UNC13D, NABP2, TIMM13, CEP63,
LRRN3, TRAJ23, ZNF695, CTU1, PLCZ1, NUP37, BRF2, C17orf100, ECD, BRF1, CMC2, TIMM17A, GOLT1A, GRHL2, AKAP13, ING3, GBF1, GATA2, ANKRD13A, YPEL1, PIK3AP1, MX2, NDUFB10, SLC39A9, FBXL13,
KIAA1143, IER3, RNASEK-C17orf49, RAB39A, SLC2A5, RASSF7, DNAAF1, DCAF10, SERTAD1, MAML3, FBF1, AP1M2, KCNH3, ANKRD44, IRF2, LINS1, MIF4GD, CCDC59, TNFRSF13C, CRACR2B, ZC3H15, ANPEP, GPSM1, SMS, REL,
SEMA4A, ASDURF, NXT2, ACSM4, COPZ1, MRS2, MRPS12, S1PR2, LHX4, POC1A, PSMB5, RAB42, VAV1, G0S2, BAG1, ZNF24, SUPT3H, SHANK2, SNX27, ZFP82, USP27X, CUTA, ANO6, CCNQ, CCDC138,
GABRE, ABLIM1, NAA40, CNIH4, THOC2, C16orf95, TOE1, AP4M1, TRIM54, BTG3, LGALS14, TOMM20L, SLC22A4, LSM14B, ITFG1, MRPS7, PSMB10, MARCHF7, CHRNB4, SMARCD2, PHACTR3, DUT, C2orf92, ZFPM1, F8,
PYCR1, CPE, TTLL1, NOL3, TRAPPC5, SMG8, INO80E, NFATC3, CYB5R4, FBLIM1, VPS35L, SKIC3, OTUB2, ATAT1, CTNNBIP1, ESRRB, MARCKSL1, ARFIP1, PHF19, PPP2R5D, CHTF18, CASP14, JAK3, AREL1, HEXIM1,
HNRNPH1, ACTL6A, VPS13A, ORAI3, NR1D2, ZBTB22, DYRK2, TRDC, INSRR, CPEB3, RHEBL1, UPK2, WDPCP, GPR18, HVCN1, FCGRT, ABHD3, TIGD5, RUFY2, MCPH1, RENBP, IGF1R, CPEB1, NOM1, PTPN4,
SLC68A1, UTP20, SOCS4, RHCG, CSKMT, FLAD1, CRTAP, VPS33B, ATAD2, ABCB5, IFI30, ARSG, TFAM, C8orf58, SLC25A38, PPFIA4, FKBP5, HNRNPDL, KMT2E, EPB41L4A, LMCD1, MERTK, CEP295NL, WDR36, ARF5,
C3orf86P, ZHX2, HMGB1, SWI5, MCM3, CCR5, TBCD, RAB24, ACY3, MEX3D, MATCAP1, PMM2, ADAM9, NBPF1, EIF4E, OPN4, SIGLEC8, FBXO28, TMEM260, PARD6B, TCERG1, PLEKHO2, CYS1, PHF3, KAZN,
MAPRE2, TTC22, ZNF548, VLDLR, CEBPG, PTGER1, NTMT2, SLC39A3, POU2AF1, EGLN3, TRMT6, POLE2, OTUD3, MRRF, CDC27, TRIT1, PFAS, SNTA1, HSP90AB1, PPP1R3F, NR3C1, ATAD1, SKP1, BRAP, CTNNA1,
GALC, KANSL2, AP4B1, SAMM50, ALG1, TSSK3, WDR76, MRTO4, TELO2, GIT2, TM2D2, ZUP1, ZSCAN23, NBAS, XRCC3, IGBP1, CSTF2T, RRP15, GPR35, HPS4, ZBTB7B, BCAT1, GNB2, ZNF774, B3GLCT
